microRNA set: ZBTB32
Species: Homo sapiens
Database: miEAA, miRTarBase mature

microRNAs (1):
- hsa-miR-335-5p
